# regulation of DNA-templated transcription elongation

Organism: Homo sapiens
Source: Gene Ontology annotations
Aspect: biological process
Evidence codes: IBA biological aspect of ancestor; IDA direct assay; IEA electronic annotation; IMP mutant phenotype; ISS sequence or structural similarity; NAS non-traceable author statement; TAS traceable author statement

Any process that modulates the frequency, rate or extent of transcription elongation, the extension of an RNA molecule after transcription initiation and promoter clearance by the addition of ribonucleotides catalyzed by a DNA-dependent RNA polymerase.

Genes annotated directly (7):
- CCAR2 (cell cycle and apoptosis regulator 2): involved in, IMP PMID:22446626
- SUPT5H (SPT5 homolog, DSIF elongation factor subunit): involved in, IEA
- SETD5 (SET domain containing 5): involved in, ISS; IEA
- TCEA2 (transcription elongation factor A2): involved in, NAS PMID:8566795
- ZNF326 (zinc finger protein 326): involved in, IMP PMID:22446626; IBA
- ERCC6 (ERCC excision repair 6, chromatin remodeling factor): involved in, IDA PMID:9326587
- ELOA2 (elongin A2): involved in, TAS PMID:10692460

Further genes annotated to more specific terms (98):
- MED24 (mediator complex subunit 24)
- KAT7 (lysine acetyltransferase 7)
- EAPP (E2F associated phosphoprotein)
- INTS7 (integrator complex subunit 7)
- INTS4 (integrator complex subunit 4)
- MED11 (mediator complex subunit 11)
- CDK13 (cyclin dependent kinase 13)
- INTS11 (integrator complex subunit 11)
- MED19 (mediator complex subunit 19)
- MED15 (mediator complex subunit 15)
- ZC3H4 (zinc finger CCCH-type containing 4)
- MED31 (mediator complex subunit 31)
- CCNT2 (cyclin T2)
- NCBP2 (nuclear cap binding protein subunit 2)
- CDKL5 (cyclin dependent kinase like 5)
- CCNK (cyclin K)
- MED16 (mediator complex subunit 16)
- ELL2 (elongation factor for RNA polymerase II 2)
- CDK12 (cyclin dependent kinase 12)
- NCBP1 (nuclear cap binding protein subunit 1)
- PPP2R1A (protein phosphatase 2 scaffold subunit Aalpha)
- MED25 (mediator complex subunit 25)
- TOX4 (TOX high mobility group box family member 4)
- AFF1 (ALF transcription elongation factor 1)
- MED27 (mediator complex subunit 27)
- EAF2 (ELL associated factor 2)
- WDR82 (WD repeat domain 82)
- ELL3 (elongation factor for RNA polymerase II 3)
- MAP2K1 (mitogen-activated protein kinase kinase 1)
- ZC3H8 (zinc finger CCCH-type containing 8)
- SUPT16H (SPT16 homolog, facilitates chromatin remodeling subunit)
- MED22 (mediator complex subunit 22)
- MED21 (mediator complex subunit 21)
- BTBD18 (BTB domain containing 18)
- ELL (elongation factor for RNA polymerase II)
- EAF1 (ELL associated factor 1)
- PWWP2A (PWWP domain containing 2A)
- WDR43 (WD repeat domain 43)
- RNF8 (ring finger protein 8)
- VHL (von Hippel-Lindau tumor suppressor)
- INTS2 (integrator complex subunit 2)
- BRD4 (bromodomain containing 4)
- LDB1 (LIM domain binding 1)
- MED1 (mediator complex subunit 1)
- MED9 (mediator complex subunit 9)
- NELFE (negative elongation factor complex member E)
- ZC3H6 (zinc finger CCCH-type containing 6)
- NELFCD (negative elongation factor complex member C/D)
- HNRNPU (heterogeneous nuclear ribonucleoprotein U)
- MED6 (mediator complex subunit 6)
- INTS8 (integrator complex subunit 8)
- MED28 (mediator complex subunit 28)
- SUPT4H1 (SPT4 homolog, DSIF elongation factor subunit)
- MED29 (mediator complex subunit 29)
- SCAF8 (SR-related CTD associated factor 8)
- GTF2F1 (general transcription factor IIF subunit 1)
- MED4 (mediator complex subunit 4)
- INTS9 (integrator complex subunit 9)
- CDC73 (cell division cycle 73)
- ZMYND8 (zinc finger MYND-type containing 8)
- RECQL5 (RecQ like helicase 5)
- RN7SK (RNA component of 7SK nuclear ribonucleoprotein)
- MED30 (mediator complex subunit 30)
- MED10 (mediator complex subunit 10)
- PPP1CA (protein phosphatase 1 catalytic subunit alpha)
- PPP1R10 (protein phosphatase 1 regulatory subunit 10)
- INTS15 (integrator complex subunit 15)
- INTS14 (integrator complex subunit 14)
- RNF168 (ring finger protein 168)
- INTS13 (integrator complex subunit 13)
- MED18 (mediator complex subunit 18)
- NELFB (negative elongation factor complex member B)
- MED17 (mediator complex subunit 17)
- PWWP2B (PWWP domain containing 2B)
- CCNT1 (cyclin T1)
- HMGN1 (high mobility group nucleosome binding domain 1)
- PARP1 (poly(ADP-ribose) polymerase 1)
- HEXIM1 (HEXIM P-TEFb complex subunit 1)
- INTS10 (integrator complex subunit 10)
- INTS1 (integrator complex subunit 1)
- PPP2CA (protein phosphatase 2 catalytic subunit alpha)
- MED7 (mediator complex subunit 7)
- MED23 (mediator complex subunit 23)
- MED14 (mediator complex subunit 14)
- INTS12 (integrator complex subunit 12)
- INTS3 (integrator complex subunit 3)
- NELFA (negative elongation factor complex member A)
- INTS6 (integrator complex subunit 6)
- LARP7 (La ribonucleoprotein 7, transcriptional regulator)
- CDK9 (cyclin dependent kinase 9)
- MED20 (mediator complex subunit 20)
- CTNNB1 (catenin beta 1)
- TCERG1 (transcription elongation regulator 1)
- MED26 (mediator complex subunit 26)
- SIRT6 (sirtuin 6)
- MED8 (mediator complex subunit 8)
- ZMYND11 (zinc finger MYND-type containing 11)
- INTS5 (integrator complex subunit 5)

Identifier: GO:0032784
Synonyms: regulation of DNA-dependent transcription, elongation; regulation of DNA-templated transcription, elongation; regulation of transcription elongation, DNA-dependent
Parent terms: is a regulation of DNA-templated transcription
Regulates: regulates DNA-templated transcription elongation
Child terms with annotated genes: negative regulation of DNA-templated transcription, elongation (25); positive regulation of DNA-templated transcription, elongation (62); regulation of transcription elongation by RNA polymerase II (92)
